Organism: Homo sapiens
Source: DisGeNET, all sources
Class: Congenital Abnormality

Score 0.3 or more (1):
- HOXD13 (homeobox D13)

Score below 0.1, mostly text-mined (14):
FOXF1, TRAP1, FANCB, FGF10, UBE2K, HTC2, PCSK5, SHH, TADA2A, ZIC3, BPY2, AATF, FANCL, FANCI

Disease: VACTERL Association
UMLS: C1735591
